Ppp3cb
Mus musculus, miEAA, miRTarBase mature

microRNAs (3):
mmu-miR-136-5p, mmu-miR-140-5p, mmu-miR-340-5p
